RPL23A
Homo sapiens, Harmonizome dataset Pathway Commons Protein-Protein Interactions

ribosomal protein L23a. Ribosomes, the organelles that catalyze protein synthesis, consist of a small 40S subunit and a large 60S subunit. Together these subunits are composed of 4 RNA species and approximately 80 structurally distinct proteins. This gene encodes a ribosomal protein that is a component of the 60S subunit. The protein belongs to the L23P family of ribosomal proteins. It is located in the cytoplasm. The protein may be one of the target molecules involved in mediating growth inhibition by interferon. In yeast, the corresponding protein binds to a specific site on the 26S rRNA. This gene is co-transcribed with the U42A, U42B, U101A, and U101B small nucleolar RNA genes, which are located in its third, first, second, and fourth introns, respectively. As is typical for genes encoding ribosomal proteins, there are multiple processed pseudogenes of this gene dispersed through the genome. [provided by RefSeq, Jul 2008] (NCBI Entrez Gene Database, 6147)

Link: http://www.ncbi.nlm.nih.gov/gene/6147
Set type: interacting protein
Association: protein-protein associations from low-throughput or high-throughput protein-protein interaction data
Measurement: association by data aggregation

Genes (2514):
COPB1, ITSN2, RFC2, KLF3, RPL23, FKBP8, HNRNPL, IDI1, PSMG2, MRPS18B, EIF1AX, PPL, PUM2, ANP32A, EXOC3, CNP, ATAD3A, ERLIN2, CLCF1, CSTA, EIF3I, PAWR, TBC1D15, ZYX, MCCC2,
ORC2, MCM4, HNRNPDL, P4HB, MMP2, GMPPA, RPS14, NOP56, RBM4, COASY, UBB, CAT, POLR3H, NUDT21, AHNAK, PARP4, HCFC2, AGL, DNM1L, GTF3C4, AP1B1, ACTBL2, GYG1, HSD17B12, SCIN,
PPP1R12A, PRKACA, U2AF2, ACTR1A, MAGEB2, SF3B2, CLTA, LLGL1, ESF1, IKBKE, HSD17B4, INTS3, APRT, ANK2, UBL5, GAPDH, FTO, NUP37, MRPS27, HSP90AA2P, GTF3C1, CDIPT, SPRR1B, HNRNPF, VARS2,
FGF12, BLM, GRWD1, CAPRIN1, ATP5ME, RIF1, SMYD2, NEXN, H2BC7, CDK3, COPS6, DPM1, RBM42, CTPS2, MSH3, DLST, EEF1A2, GABARAPL2, PDLIM7, TPI1, SCYL2, HSDL2, GM2A, DUS3L, SDCBP,
TUBB4A, MRPS5, FLII, HTR7, FNIP1, CUL4B, MAP4, IFRD2, UBR4, CTNND1, LIN7A, LIN28B, ARPC1A, HMGB1, PRR15, LAS1L, TTLL12, ATAD3B, RBM39, TUBA1A, U2SURP, PURA, INTS1, NCBP3, THOC1,
H2BC21, RING1, RRP12, SLC25A6, SCRIB, WDR1, RAMAC, NUDC, CAMK1D, PNN, COMT, NELFE, GNB1, ANAPC15, AAMP, SRRT, NUP88, HEBP1, FASN, NDC80, LIG3, GSPT1, EIF3CL, MBD3, SLC1A5,
EIF4H, CBL, DHCR24, MACROH2A1, TFPI, KCNH2, KRT24, FBXO22, TMED9, CAMK2D, TRIP13, PELP1, TTLL7, PSTPIP1, ANXA4, EIF3E, KHDRBS1, DHX37, GGH, UFL1, DDX46, RPL7, METTL16, H2BC13, ATP6V1G2,
RNMT, GUCY2F, KIF4A, KRT31, CHTOP, USP34, DLX4, S100A11, MRPS11, PSMG1, PDAP1, PRRC2A, ALDH18A1, STMN1, RAD18, WBP4, SPCS2, NCAPD2, PAK2, CAVIN3, RBM45, SMARCD1, APBB1IP, RPS27L, KLHL12,
GSTM1, TBL2, MAPK14, DBR1, ACAD11, STUB1, EIF4A1, CCDC59, AKR1C1, WDR48, ARRB1, BYSL, HSPG2, FAF1, ITGA4, NRIP1, TUBB4B, RPS6KA4, TSN, UTRN, RPL22, CALD1, AZGP1, LRBA, EIF5B,
ECPAS, PDCD10, ATP5F1D, TPR, PTGS2, BLVRB, C19orf53, CSTF3, PIK3R4, HERC2, TERF1, MORF4L1, WDR5, ANXA6, SQSTM1, ANKFY1, MRPS35, OSBPL8, YARS2, SDHA, HNRNPAB, TMED2, IPO7, APEX1, NOP16,
FIP1L1, DSP, DRAP1, RPL18A, ACTL6A, CLP1, DNAJB1, FLNB, XRN2, MAP2K3, EIF5A, CTCF, NME4, LIN7C, ENO1, SPACA9, PRKCZ, NOL7, MSH5, ATM, PTK2B, BAZ1A, XRCC5, NDUFB4, PKM,
FLG2, DPY30, GTPBP1, SNRPA1, RPL14, DDX3X, IDS, STBD1, MARK4, RPS12, EPS15, STAT2, CRKL, FAM162A, EIF3C, ATG7, BAG6, H2BC5, MRTO4, ACTG1, ALG1, DR1, RRP1, NFKB1, GARS1,
ACTR2, CCAR1, ZRANB2, PATZ1, CCT5, ADD1, DDX55, BAG4, CCT3, GEMIN2, SSBP1, CTNNB1, RPS19BP1, RBM12, DHRS7B, MDH2, H2BC26, ATP1A1, RXRB, H1-4, SERBP1, FXR1, EIF2S3, PYGB, ATP5PF,
HNRNPA1L2, MARK1, DDX5, MRPS18C, YTHDF3, EIF4EBP3, SDAD1, MPP1, RPS3A, SERPINB2, MAP1S, ETV6, ANXA7, STOM, TEX10, PRKDC, BCKDHA, PRPF4, PSMA5, COQ8A, DYNC1I2, HEATR4, TXN, MRPS16, ASAH1,
SYMPK, PRDX1, LSM2, POP4, ZC3H4, RPL7L1, DNM2, ABCD3, NBPF8, LETM2, DKC1, WDR77, LLPH, DDX27, CDC27, LIMS1, HIP1, CHM, NOLC1, SIPA1, PLEC, ABCF1, RFC1, PSMD13, ITPR3,
BICD1, CFL1, TUBB2A, MRPL17, CCDC85C, FAM120A, SNU13, RPL27A, ARF6, GALE, MTFMT, MARCKSL1, GTF2B, RPL29, RAB3GAP2, EIF4A3, CANX, FAM186B, BAX, DSG4, SDF4, A1CF, RPA1, LMAN2, ATRX,
UTP3, SNRPD1, LLGL2, ALDH8A1, SRSF9, FDFT1, ASF1B, NIPSNAP1, ZNF638, CTSA, PUS1, SRP19, TRMT61B, POLR3D, METTL1, TNPO1, NDUFAF3, HRAS, GSK3B, HNRNPCL1, MCM3, PARVB, HSP90AB2P, ACTN1, OTUD6B,
HADHA, APOE, HTRA1, HS2ST1, MIDEAS, C8orf33, RANBP1, PTGES3, MORF4L2, PPA1, MAIP1, TMOD3, LSM14A, SNRPB2, SCN1A, SEC22B, KCTD12, PAK1IP1, HBG1, PFDN2, NUFIP2, DNAJC11, SVIL, GSDME, ESR1,
CLTC, PFN2, EPS15L1, BCAS2, GTPBP4, PAK1, PPP2CA, COPB2, ACTG2, CDK1, UACA, SACK1H, PPARG, SRP9, AGRN, M6PR, CYFIP1, TWF1, STON2, EIF4G2, SFPQ, TJP1, PCF11, NIPBL, CALCOCO2,
CWF19L1, ALDOA, PRPF3, MACF1, SEC24C, EIF3B, TK1, LARP4B, SLC25A1, WDR11, RPN1, FOXK1, DYNC2H1, ADNP, CPSF3, ACTA2, STK3, PPP2R3B, DHX30, ARCN1, AP1G2, MED13, MAPK1, VCL, KRT1,
EED, RPS13, ATP5MK, HMGA1, HBA2, ESRP2, UBE3C, ELF1, GNB4, THUMPD1, ATP5F1B, XPOT, UBR5, CTTN, SLC25A13, CLNS1A, CDSN, ITGB1, LMAN1, EIF4B, RTCA, PLS3, DHRS2, CNN3, PSMD1,
ERLIN1, ATP9A, IQGAP1, MARK3, CHMP2A, CHD8, EPS8L2, MED23, GEMIN4, SMAP2, POU2F1, PRKN, TOX4, HDLBP, FERMT3, LARP4, SUPT16H, TBC1D2B, YTHDF2, TOMM70, PRPS2, INTS12, WASF2, SRSF7, HLTF,
AGBL1, CDH1, NELFCD, POLRMT, ARID3A, LRPPRC, TLN1, S100A6, IPO4, SUMO1, PSMA7, RBM27, SMC4, FAU, GOLGA4, YWHAH, PRDX3, CUL9, PYCR3, RPL37, AP2A1, AFDN, NARS2, TCF3, ANKRD17,
UTP14A, SEPTIN7, SLC7A6, LSM3, NUP133, HNRNPA2B1, BTAF1, BZW1, ILF3, SLC25A5, RPS17, HIP1R, PGD, HEXIM1, ATP1B3, SEC11C, CCM2L, KRT75, HSPA4, EBAG9, DNAJC9, VPS28, GULP1, UBE2M, AKAP8,
AGFG1, RPS4Y2, MCM7, METTL17, ACTC1, SYNCRIP, PMVK, CEP250, PUM1, PFKP, PSMA6, H2BC9, MPG, CWC27, PDCD6IP, FBXL13, KCNAB1, MKI67, NCOR2, RPS10, RPS18, PPT1, VDAC2, CDK2, EXOC2,
SEC24A, HNRNPH1, SRSF4, SNRPD3, GLYR1, HSPA1B, KDM1A, USP15, AP2M1, NUSAP1, OBSL1, CCT7, SNW1, RPS20, PDXK, THOC6, BMS1, MED24, GARIN6, ATP1A2, TRIM21, RPL30, UBE2N, NOP53, POLR3C,
PDCD5, SHROOM3, PLCD3, SNRNP70, RPL39L, AZI2, LAMA5, SRM, PRPF19, MRPS6, EWSR1, VASP, CSTB, HARS2, EXOC4, MRPL19, CDC16, CORO1C, SYNGAP1, POLR2C, TRIM28, VAT1, DGAT2L7P, KIF2C, H2BC12,
YAE1, KRT18, MRPL44, NIF3L1, ZW10, RPS6KA6, LASP1, PGRMC2, YY1, CGGBP1, GTPBP10, ZFR, TMEM109, ZC3H14, NSF, MLEC, H1-10, GABARAPL1, KRI1, RPL37A, NCOR1, LMNB1, POLR1A, EPHX1, DSC2,
PINX1, NCLN, PHB1, FAR1, H2BC14, TMEM205, H2BC11, CUL2, S100A10, THAP11, POLG2, CYP4Z2P, NDUFA8, TICAM2, RBBP6, MRPL41, EXOSC1, TNS2, PSMB4, PDIA6, SNAP23, GNB3, UBE2NL, THBS1, GPRC5A,
DDR1, PAFAH1B2, CHTF18, ACTB, NOM1, IQGAP3, FANCI, H2AC6, LBR, VPS26A, MCM6, APTX, MRPL48, GPC4, DCTN1, GOLGA3, EEF1E1, NDUFS7, S100A9, EGFR, CTSD, HSPH1, TRMT2A, XPA, EPPK1,
KRT76, S100A8, CDKN2AIP, GPKOW, MVP, G3BP2, RPS11, ZNF207, EIF3L, RFC3, LRRC40, DHX16, NDUFAF4, POLR2B, AUH, FLNC, TUBA1C, MED4, HSP90B1, PDHB, DCTN2, CHD3, RPS2, TUBA3E, HSPA7,
TUBA4A, RUVBL1, CTSH, SGPL1, FOXK2, MTDH, XRCC1, RPL13A, SIK3, TIMM10, SLC27A2, SOX9, NIBAN2, MAPKAP1, IGKV1-5, SRSF2, H2BC3, WDR45B, NSUN2, RPP38, LSM6, PCM1, LSM4, PSMB2, PDF,
RASSF5, ASXL1, PGRMC1, PSMD2, PRMT5, DEK, YTHDF1, TMX1, UHRF1, VAV3, SLC37A4, SEC23B, TRMT61A, CRYBG1, MARK2, ZC3H15, ACP1, RAB11FIP5, ITGAV, ARID1A, TBK1, FHOD1, DNAJA1, IPO5, LYAR,
PECR, LRRC1, H2BC15, G6PD, CLPP, BRIX1, ST13, DDX23, PNPLA6, VAMP3, MYL12B, SLC25A10, SMARCAD1, RAC2, DIAPH1, SOX15, KANSL2, RBBP7, SLAIN2, ARNT, MAP1A, IGHA1, DEXI, VDAC1, NDUFS3,
ERH, CCDC47, KRT71, SMN2, MYO18A, MLF2, RBM17, AURKA, RNF149, DIS3, KRT80, COX6C, NUDT1, CALU, CDC73, RDX, SPR, RAB5C, CNN1, RNH1, ITGA5, CCT8, PKP3, ZNF326, TPM2,
PRPF39, POLD1, WDR62, KRT16, DCXR, H1-0, IPO8, KIF27, CCT2, GEMIN5, VRK1, SEC31A, IGHG1, RPS15, NQO2, TAOK2, OFD1, PSMD6, SPC24, TRIM45, TGM2, MRPS15, DLGAP4, PPP2R1B, NOC3L,
DHX36, RPS27A, KYAT3, RNASEH1, VAMP8, NCAPG, EML4, NKRF, KRT10, PSPC1, CALML5, DDOST, RPS29, EPB41L5, KRTCAP2, NOPCHAP1, POTEE, IMPDH2, GYS1, PRKAB2, ACIN1, FARP1, SRP14, ALKBH2, AGO3,
DPM3, RPS4X, QARS, SURF4, TOE1, RBMX, CAMK2G, WBP2, EIF5, SCAF11, IMP3, IRS4, KARS1, WDR33, SCAP, UBL4A, POF1B, GSTO1, ZC3HAV1, F7, VARS1, PACSIN3, CHCHD2, CPT2, DYNLL1,
NIPSNAP2, MET, NOB1, CNBP, SKIC3, AIFM1, PSMA3, SF3B4, GNB1L, DDX54, FOS, COL8A1, UTP18, SLFN5, TOP2B, KRT19, PPP2CB, H2AC7, MTA2, MTOR, ATG3, SLC1A3, PSMB3, EEF2, TOR1AIP1,
PTCD1, NIP7, MRPS26, SF3A1, RPS21, EBNA1BP2, CSDE1, POLB, CSNK2A2, TSLIG3C, AFG2A, NONO, MPHOSPH10, RPL11, KLB, PPIA, ANP32B, STK4, ATR, EEF1G, WWP2, IGF2BP1, HNRNPH3, HNRNPC, EXOC5,
IGHM, SHMT2, PRKAA1, HDAC2, RALY, SKIC8, RAD21, MAP4K4, BCAP31, EIF3M, HSPA12A, PRKRA, SNRPG, HSPD1, RAB14, IQSEC1, MYL4, CSK, PPP2R1A, LRWD1, RAP2B, ATP6V1B2, CPNE1, NR4A1, HSPA9,
PYGL, CHP1, SHMT1, PAK4, STIP1, H2AC20, USP11, SET, CAND1, IRAK1, RPL17, HEATR1, RAB15, MED16, NOA1, FUBP1, EIF3F, IGF2BP3, VPS33B, EMG1, ARL8A, HRNR, PHB2, RPL32, ALDH3A2,
PTBP1, MARS1, RPL26, AIMP2, PRPF6, SSR1, TMA7, ACLY, POLD3, MTHFD2, NEK9, FUBP3, ILK, VAV2, MLKL, RICTOR, BANF1, VPS35, POLD2, MTREX, DARS1, TDRD5, CGN, OGDH, ASCC2,
SOS1, STXBP3, ALDH2, HP1BP3, TRIM24, RPL36AL, RPL6, VPS4A, AUP1, DDB1, CRCP, PFKL, SRP54, EXOSC4, PDIA4, DHRS7, C1QBP, PRPF38B, TPM4, AKAP1, SNRPB, RAD51AP1, RBM19, FKBP4, TECR,
RPL3, DSG1, EXOC1, RBM15, MYO1C, VTN, PAXIP1, NR2F6, TTN, PPP1CB, PAN2, EXOSC6, POLR2H, DMAP1, NDUFV2, MYL12A, PPP1CC, CPSF1, SIN3A, MTPN, WDR36, ATP5F1A, TAF12, IGSF8, RPL34,
SCO2, ARL2, RPS5, PPID, EFTUD2, OLA1, NARS1, SLC2A1, H2AC13, TRA2B, H3-4, NECAP2, SCAMP3, RUVBL2, SRRM1, SHOC2, KRT77, COBLL1, ARPC2, ACSL5, FLCN, ROCK2, SNRPC, MYO15B, KIFBP,
PIK3R2, NHP2, STX4, DAB2, RPL19, NUP107, SERPINH1, MCM5, GRB2, NUP188, PRDX4, RAB11B, MLLT11, CHMP4B, LRRC59, NELFA, LUZP1, MAZ, EXOSC10, EEF1A1, STAT5B, IRGQ, BZW2, DTYMK, TENM3,
VIM, USP7, SMC3, RCC1, MRPL12, PSMC4, DDX21, VASN, TGM1, ZCCHC8, PAFAH1B3, RPS16, PEBP1, RAVER1, POLR3B, COPS5, TOP1, DIDO1, SRP68, BCL7C, SEPTIN9, DDX17, ZNG1F, TSG101, GP1BB,
ATG2A, GLO1, GSTM3, RPN2, PSMA4, KRT73, PPP6C, HSPE1, PABPC1, ATF2, AHSA1, DDX42, GNA14, DBN1, TIMM50, GABARAP, ACOT9, UGDH, RPL13AP3, CPSF6, NCBP1, TCERG1, MYL6, USP9X, HNRNPUL2,
PLK1, VSIG8, H2AC19, CPNE3, ICAM1, POTEF, PBRM1, TMEM214, ATP5PD, DDB2, IPPK, HNRNPM, MTHFD1, NUCLEOLIN, PEG3, PCLO, PGM3, DRG1, MRPS31, ALYREF, DARS2, MBNL1, EEF1B2, EP400, RPS6KA1,
H1-1, SERPINB4, PLRG1, HNRNPA0, DDX50, ACOT8, MAP3K11, SLC25A18, NTPCR, RPL24, ARG1, ABT1, YBX1, NUP155, MATR3, MEMO1, POLDIP3, SRPRA, ARSB, CAMKK2, YWHAG, ACOT13, HNRNPU, DDX39A, TMEM252,
MCF2L, DDRGK1, MAMDC2, TUT4, GMPS, PPP3CA, KEAP1, RPS6KB2, KRT9, RPF2, ACADM, PGK1, RCBTB1, CMAS, KIF11, HNRNPD, FER, ANLN, KDM4D, RACGAP1, SERPINB13, TRUB1, SUB1, POLG, ARPC5,
HNF4A, CAPZA1, PHF5A, QPCT, PRRC2C, YBEY, CORO1B, HNRNPLL, GPC6, CAD, ENAH, FN1, TKT, GATAD2B, HMGB2, MAPKAPK3, LARP1B, TSLIG2, BPIFC, ACTR3, MYH10, RPS23, AKAP9, FMR1, EIF2B4,
JUP, ARF1, HSP90AA1, GSTP1, CLTB, ATP5F1C, ECH1, S100A2, PRKAG2, TSR2, SLX9, KRT2, CCT6A, UTP23, IGKC, ARHGEF1, RBM3, UBE2Q1, SYNJ2BP, DNAJA4, RPA2, PFN1, RANBP9, LSM1, CDC42,
HR, DHX15, TEFM, GRSF1, MRPL16, DENND6B, RPL35A, ARID3B, RPS24, AGO1, NFIC, PARVA, MOGS, NME2, SMARCA2, ACTN3, TTBK2, GSK3A, NAA15, SRRM2, MAP1LC3B, ACTN4, ESYT2, XPO6, PPP2R5C,
KTI12, ALKBH5, FARSB, NR2F2, KRT6A, DNAJA2, SAFB2, CSE1L, PSMB5, SFXN1, TMEM33, ALDH1B1, LMO7, SLC16A1, LSM14B, DDX41, H3C2, H2AC14, CHCHD3, RFT1, RPS25, KIFC1, NME1, POLR2I, SNUPN,
FSCN1, XPNPEP3, PLOD1, MRPL11, H2AC12, LMNA, U2AF1, HDAC1, GVINP1, TUBB1, DOK7, PDHA1, IST1, RPL38, CDK4, GDI2, TP53BP1, EIF2S1, TMED7, SEC61B, MMS19, MYL1, DNAAF4, RARS1, DNAJC8,
ATG16L1, RARS2, FUS, MAP2K2, MRPL40, ADAR, CCNG1, ILF2, ATXN2L, MAP2K7, ANAPC1, USP48, PRKCA, RPS8, NUP210, CBR1, TBKBP1, DHX8, ATP2A2, RECQL, KMT2D, COXFA4, KMT5C, PPIG, KRT6C,
CYB5R3, SEH1L, CPAP, ACO2, TOMM22, TUBGCP3, DNAJC13, ZCCHC3, MED1, BROX, RAN, EIF4E, GTF3C2, HSCB, ANKRD30B, AP2S1, GTF2E1, PNO1, RO60, DIS3L2, CNN2, PRP4K, LCP1, NFAT5, SMARCC2,
ITGB4, TPM1, SMARCAL1, TRAF6, SRI, SEC23A, FNTA, AP2A2, H2AC4, MRPS14, PCBP2, RSL1D1, PRKCI, POP5, CAPZB, ALB, MGMT, HMGA2, MYO1D, H2AJ, PYCR1, VCY, CTPS1, ATXN10, RRBP1,
MYH9, CRYZ, CHD1L, C3, GIGYF1, SNRNP27, CUL3, PCCB, UBAP2L, HNRNPH2, DCUN1D1, PNP, SIK2, POLDIP2, IMMT, MED12, CPSF4, GATAD2A, SMARCA5, HPSE, LYZ, COLGALT1, MYLK2, SPECC1, CAVIN1,
UBC, NASP, SCAF4, ANAPC5, TGM3, RPL5, TAOK1, ABCF3, PPIL1, SF3B1, G3BP1, FLG, PARP2, ACACA, DDX24, SSR3, PPIH, KRT13, MARCKS, DUT, ZC3H11A, GALK1, LRRFIP2, PSMA2, GCC1,
SRPK1, TSLIG3B, EEF1A1P5, ANKHD1, FXR2, TUBB6, PUF60, CEPT1, NSUN4, LRRK2, ATP5MF, HACD3, RPL8, PFKM, PPP1R10, RPL26L1, TUBGCP2, PEF1, RPS15A, DDA1, SENP3, SSRP1, CFAP410, CHD7, GMFB,
NSUN5, RAB10, SRPK2, RABEPK, ETF1, TSLIG3A, ADAMTSL4, CARM1, CMSS1, LONP1, RAB11A, PRKAB1, THRAP3, PCBP1, FAM151B, SRSF10, ESR2, IPO9, ARFGEF2, TMED1, TUBB3, PDIA3, CCNB1, NSRP1, DYNC1H1,
SLC25A22, TIA1, WDFY3, PRKCB, SSB, RPL3L, RPUSD2, PRDX6, PRPF40A, RAI14, GUF1, MRPL18, PPP2R2B, UNC80, SMAP1, ZFP91, ATP5PB, TUFM, SEC24B, NELFB, YES1, RAD23A, PATL1, PPP1R9B, TTC1,
HBS1L, MSL3, MLH1, LSM12, NAT1, HSP90AB1, RCC2, EIF6, SEC11A, WASF1, CLPX, MCCC1, KRT14, HNRNPA3, LGALS7B, LARP1, ASCC3, H3C15, SPRR4, STK10, RPL10L, POP1, HSD17B10, CYCS, HNF1A,
MRPS7, ACOX1, PSIP1, MRPS9, ATP5MG, CSNK2B, AQR, DPF2, NCOA3, RMDN3, THYN1, NACA, FTSJ3, MPP2, IGF2BP2, RANBP6, EEF1D, WIZ, RPL13, CLPB, MACROD1, TBC1D22B, PSMD12, MSI2, RBM34,
NUF2, EXOSC7, PDPK1, LDHAL6A, PTCD3, DYNC1LI1, SV2A, CAP1, RPL21, MRPS23, SPANXN4, TRMT112, NDUFA2, PROSER2, ELOB, PCCA, BUB3, CCDC28A, MCC, KATNAL2, SMURF2, RPTN, YTHDC2, PCNA, RPS27,
H4C6, PHGDH, HUWE1, POGZ, NOP58, TFRC, SPG7, UBE2S, SLC25A3, MAPK8, NDUFA5, RPL36A, GTF3C3, AARS1, AKR7A2, PSMB6, ZNF346, SEPTIN2, CNOT8, COPG1, RPS19, XPO1, AAK1, SERTAD1, LGALS3BP,
ASPH, FEN1, ATG4B, TOP3A, HYCC2, GTF2I, MRPS17, ARPC3, SMARCC1, NBN, HAT1, INTS13, AFG3L2, SUPT4H1, H1-3, EIF2S2, MRPL13, GANAB, RPL7A, CSNK2A1, RPL27, NQO1, RACK1, ACAT1, CIRBP,
SNRPA, ARF4, YWHAZ, CBLB, PRKAA2, NOP14, PTPN11, HARS1, CACYBP, PSMC5, GCN1, PTRH1, KRR1, KIF21A, EPB41L1, RPL15, SAMHD1, DDX19B, KRT85, SPTAN1, KIF2A, PBXIP1, COX4I1, GSTK1, SRSF3,
CKAP5, NUAK1, CUL5, RAB21, GAR1, SNRNP200, SATB1, RPL31, TANK, PRH2, TIMM23, FYTTD1, RPL35, STAG1, PUS7L, LDLRAP1, TBL1XR1, SAR1A, CWF19L2, PIGK, LUC7L2, SUGT1, AHCY, DDX47, GNL3,
ISG20L2, CHCHD6, CDK2AP1, SIPA1L2, H2BC12L, BMP2K, PWP1, TFG, GDF15, CALM1, CTNNA1, SPTLC1, UNC45A, CLIP4, RBM47, RBBP4, ABHD12, RPS3, GART, TARS2, HYOU1, EIF4G1, CCT4, SLTM, H2BC18,
LAD1, RPS6KA3, RPS9, DDX39B, POLR2D, PSMA1, COPS3, DNAJC7, PTRH2, BCLAF1, HSPA6, DAD1, KRT33B, PIP4K2A, SRPRB, LETM1, ELOC, RPUSD3, DICER1, STK33, PSME3, PI4KA, ATP5PO, KRT82, SLC3A2,
PSMC2, DAZAP1, GNB2, CBX3, MYO3B, EEA1, NDUFA9, SREK1, H2AZ2, PRPF31, KRT6B, DDX1, USP39, GOLGA2, UBE2O, HIRA, PGGT1B, RPSA, KRT17, TUBB, PDCD6, AIMP1, SF3A3, SKP1, RPA3,
PGAM5, HSPA5, FANCD2, VTA1, MED14, PEG10, PLOD3, KRT78, SF3B3, HDAC6, GPI, H3-3A, CYREN, NOMO2, API5, DEPDC7, DAP3, RPL10, RFC5, NUMA1, ME2, IGF2R, MRPL45, SYNGR1, SRSF1,
CHCHD1, TRIM11, TOGARAM1, CYFIP2, EXOC7, TCP1, KLF16, WDR6, ASF1A, SRSF5, MAPRE1, TMEM160, PCYOX1, PSMC6, LARS1, PIN1, FASTKD2, CMYA5, EIF4G3, SDHB, DNAH2, SART1, ZNF510, COPE, MRM1,
ALDH9A1, MAP2, CBS, GLA, AGO2, SERPINB12, UPF2, RAB6A, RANGAP1, SNRNP40, MTHFD1L, DUX3, RPL36, NOP9, RBM22, NUP160, ASB2, SLC25A11, MED27, RFC4, KRT5, LUC7L3, TRIM44, COPA, TTC9C,
CD81, HM13, IK, CFL2, EHD1, PAIP1, STRBP, POLR3A, SSR4, PPIL4, HK1, ANXA1, FARSA, ESD, POLR3E, EIF1AY, DLD, YARS1, MED17, H2BC17, TNK2, TRAP1, SMAD6, MRPL22, RBM43,
UQCRC2, GLIPR2, TMC1, CSTF1, HSPA4L, PIM1, HELLS, TFB2M, CLASP2, COA6, RPLP1, CDC23, UBTF, ALDOC, EPRS1, NAT10, EIF3H, PSMD9, MSH6, SRP72, CHLSN, ESYT1, MICU1, POLR1G, IFI16,
FLNA, CNOT1, PARP1, AURKB, KRT8, MPO, RPL12, PCBD1, NAP1L4, DAPK3, NCAPD3, HMGB3, RRS1, SLC25A12, EPN1, YBX3, UBA52, EMD, BRI3BP, WWP1, WDR18, PA2G4, FLOT2, ULK3, OXSR1,
MOV10, CALR, TNK1, HSPA1L, SLK, PARN, RTRAF, CUL1, RBM25, PSMD4, TCEAL1, PRPH, HKDC1, DDX28, GNAI3, GSN, SLC4A5, ORC3, PREPL, CPSF2, SPCS1, IGHG2, TFAM, ASNS, HBG2,
STAU1, AFG2B, GPATCH4, AMPD1, PPP3CB, CELF1, LIMA1, TRIP12, H2AC25, TMED10, DHX57, MAGT1, HK2, H1-2, DOCK2, MAGED2, CCDC86, KBTBD6, MYO1B, RAD50, PSMC1, POLR3F, BOLA2, RBM14, NDUFS1,
NAPA, PKP1, SMC1A, PABPC1L, RPS26, TNKS, USP10, SF3B5, NUDT16, DDX18, IARS1, VHL, NSMAF, SMARCB1, ADD3, PTPN23, MIF, CD59, MRPS2, ABLIM1, RBMXL2, NMT1, NUDT16L1, PABPC5, KRT35,
H2AC1, CDK12, ENO2, CYP2C8, NUP153, UBD, DNAJC10, RAP1B, SF3A2, TRMT6, EXOSC3, PAICS, TOMM34, HNRNPUL1, SEC61A1, ARPC4, ISY1, SRSF11, AMMECR1L, TM9SF2, GNL2, ELOF1, NCOA7, GLRX3, HTATSF1,
KCNAB2, RAB39A, RSU1, SACM1L, MPRIP, MGME1, RPL4, RPLP2, DNMT1, ZC3HAV1L, NUP93, EHHADH, TRIM25, RAB33B, BRD8, PHF3, TPM3, BUD23, FGFBP1, CDK9, WAPL, TNPO3, FLOT1, VCP, MYBBP1A,
NEDD8, DIAPH3, NBR1, HCFC1, CLIC1, PNKP, SPTBN1, COPG2, MRPS22, DIMT1, YME1L1, COX17, HBZ, GTF2E2, ABCE1, CDC5L, DDX3Y, HNRNPK, MRPL15, DST, PIP, TRIM29, HLA-B, AP2B1, NPLOC4,
FCF1, RBM4B, AK2, VAPA, NOC4L, CBX5, DOCK1, CCDC124, TJP2, PRKCD, MYO6, QKI, LACTB, YWHAE, GFAP, KPNA1, EIF3G, PABPC4, MRPS34, DHX38, HSPB1, LAMB2, RAC1, DNAJB11, SETX,
RPP30, GOLGA7, MRPS28, SND1, ZNF239, SUPV3L1, PRKAG1, FBL, PSMD11, RASAL3, SFN, PDLIM5, UPF1, SAR1B, NFATC2IP, CLIC2, NEDD4, POLR1D, PCBP3, LUC7L, CAMSAP3, NOMO3, LDHB, SLC25A4, PSMD3,
ATIC, PNKD, RPS6, RCN2, RANBP2, GLUD1, SMU1, SRSF6, EXOSC5, TSR1, ZNF787, HSPBP1, NAP1L1, NXF1, ACTR1B, EIF5A2, EIF3K, HNRNPA1, PSMD5, CUL4A, ARF5, NOP2, BUB1B, PSMC3, DECR2,
PABPC3, TDP1, UBA5, HADHB, MAD2L1, SIRT7, FERMT1, C18orf32, KTN1, TIAL1, DYNC1I1, RPL18, LSM7, SMARCA4, EPDR1, DSC1, RPL28, CENPV, CKAP4, RPLP0, RTCB, KIDINS220, CHEK1, PPP1CA, DHCR7,
RNF2, PACS1, SEC31B, APOBEC3C, PTBP3, POLR2E, CBR3, RBM26, DLAT, CCDC106, RAB1A, POFUT2, XRCC6, TF, BUB1, ARHGEF2, TUBG1, XPO5, PIN4, LGMN, ZMPSTE24, DCAF1, BUD31, EPB41L2, CWC15,
PICALM, NUP205, EIF2AK2, CYB5B, ERI1, S100A16, PGAM2, SNX3, SAFB, RBM10, RPS7, SNRPD2, GRPEL1, CLTCL1, KRT3, MAPKAPK5, GTF3C5, TUBA8, BAG2, DYNC1LI2, LGALS1, SNRPF, PUS7, VCAM1, ARAP1,
KHSRP, MICU2, MCM2, NAPG, CCNB3, EEFSEC, NUP214, SPECC1L, CLIC5, PRKCSH, BCL2L2-PABPN1, SYNPO, MRE11, SMTN, TAGLN2, UCK2, SYCP2, EZR, CPSF7, MDN1, METTL13, GOLGB1, LANCL1, TARDBP, EPB41L4A,
ITCH, POLR2A, RPS28, ACSM3, KRT7, TNPO2, NPM1, SHC1, MRPS21, DDX56, ANXA2, BCAR3, SERPINB3, PAIP2, REPIN1, LRRC47, SART3, DNTTIP1, CELF2, CKB, HBE1, MELK, FYCO1, S100A7, HPRT1,
TP53, TMPO, ALKBH7, SPCS3, GRB7, PKN2, PCMT1, PES1, AP3B1, ELAVL1, NCAPH, KPNB1, MRPL9, CSTF2, CAPN1, RBBP5, TNRC6B, YWHAQ, YWHAB, APOBEC3B, SARS1, SMARCE1, UBE2L3, HMGN3, SUPT5H,
LYPLAL1, CHERP, SYNE1, RIOK1, SNRPE, H1-5, KPNA2, MYO1A, MSN, HSD17B8, TOP2A, ZC2HC1A, CAPG, TAF9, COL17A1, EHD4, DCD, HEXIM2, CAPNS1, PKN1, RPS4Y1, DDX6, TRA2A, RAB35, STRAP,
GAK, RAB1B, XAB2, THOC2, MSH2, EPB41, LDHA, SYK, ABLIM3, COA5, TNIK, UCHL5, PUM3, PSMB1, PPP6R3, RPL10A, LAMP1, COX5A, STAT3, CD2AP, UBE2C, APOB, TTK, TCOF1, TRIM56,
RBM28, TAF15, H2BC1, RCOR1, PRDX2, PRMT1, EXOSC2, SMC2, LUZP2, MAP1B, LRRC15, CCNT1, DDX20, NDUFA13, LSG1, LYPLA1, EIF3D, EXOSC9, SLIRP, TARS1, KANK2, GID8, PABPN1, SMCHD1, INPPL1,
EIF3A, DOK1, POLE, SF1, NR2C2, HSPA8, TUBA1B, DDX19A, NACC1, UQCRC1, KRT15, DHX9, NOC2L, KRT4, HNRNPR, CSNK1A1, BSG, C1orf35, DECR1, ACTA1, CHD4, FAM91A1, CPT1A, MRPS12, BABAM1,
EDC4, PRPF8, MYH14, CEP76, RAB7A, RAE1, NAA38, DNAH1, CCDC88C, POLR1C, MFAP4, MAD1L1, STOML2, SPATS2L
